# regulation of AV node cell action potential

Organism: Bos taurus
Source: Gene Ontology annotations
Aspect: biological process
Evidence codes: IEA electronic annotation

Any process that modulates the frequency, rate or extent of action potential creation, propagation or termination in an atrioventricular node myocyte. This typically occurs via modulation of the activity or expression of voltage-gated ion channels.

Genes annotated directly (2):
- GJA5 (gap junction protein alpha 5): involved in, IEA
- RYR2 (ryanodine receptor 2): involved in, IEA

Identifier: GO:0098904
Synonyms: regulation of atrioventricular node cardiac muscle cell action potential; regulation of AV node cardiac muscle cell action potential
Parent terms: is a regulation of cell communication; is a regulation of cardiac muscle cell action potential
Regulates: regulates AV node cell action potential
